Organism: Mus musculus
Source: Enrichr library MGI Mammalian Phenotype Level 4 2024
Set type: genes associated with a phenotype
Resource: http://www.informatics.jax.org/

Genes (20):
- Btla (B and T lymphocyte associated)
- Cacnb4 (calcium channel, voltage-dependent, beta 4 subunit)
- Ccl17 (C-C motif chemokine ligand 17)
- Ccr1 (C-C motif chemokine receptor 1)
- Ccr5 (C-C motif chemokine receptor 5)
- Ccr4 (C-C motif chemokine receptor 4)
- Cxcr3 (C-X-C motif chemokine receptor 3)
- Fgl2 (fibrinogen-like protein 2)
- Flt3l (FMS-like tyrosine kinase 3 ligand)
- Foxn1 (forkhead box N1)
- Il13 (interleukin 13)
- Il2 (interleukin 2)
- Lrba (LPS-responsive beige-like anchor)
- Map3k14 (mitogen-activated protein kinase kinase kinase 14)
- Nos2 (nitric oxide synthase 2, inducible)
- Prkdc (protein kinase, DNA activated, catalytic polypeptide)
- Sash3 (SAM and SH3 domain containing 3)
- Sucnr1 (succinate receptor 1)
- Tnfrsf13c (tumor necrosis factor receptor superfamily, member 13c)
- Tnfsf13b (tumor necrosis factor (ligand) superfamily, member 13b)

Gene list: Increased Length Of Allograft Survival MP:0004751
